# ZNF416 (zinc finger protein 416)

Organism: Homo sapiens
Source: ChEA3 tissue library, circulatory
Content: genes co-expressed with the factor in samples of this tissue

Co-expressed genes (300):
POLR3C SARS1 KRT10-AS1 STX18 DDX47 RMC1 ALKBH1 MED8 TFIP11 DIABLO MRPL9 ALKBH3 DRG1 ATF4 EEF1B2 KCMF1 PES1 AIMP2 C18ORF21 ZNF622 UTP14A EIF3D LCMT1 NELFE HAX1
TTC4 KARS1 TIMM23 PRDX4 SUPV3L1 PPP1R8 ATG101 MTHFD1L RPS10 EIF4A1 DTD1 PWP1 POLDIP2 GTF3A ZNF256 WDR46 VDAC2 IMP4 UQCRFS1 POP4 TBCB EIF2B5 EIF3B SLC3A2 PCGF1
DDX31 ADPRS PSMA6 HDAC3 CHCHD2 MRPL58 KANSL2 TP53RK PSMB7 SLC25A38 YRDC CHD1L MTCH2 ZNF222 AATF ADSL SYS1 RPS19BP1 OXSM EIF3I TMEM147 EEF1D ZNF473 ABCF2 CLTA
DDX49 CCNQ COQ5 YKT6 BUD31 RPL35 EIF3C ALG1 RPL39 YARS1 TARS1 ZNF263 MRPL37 LRRC59 MAIP1 LRRC42 DUSP12 PEX7 RUVBL1 SMG8 TPD52L2 RP11-453E17.3 SND1 MRM3 PSMD8
MTCH1 RTF2 C1QBP PRMT5 CFAP20 MAPKAP1 ZNF211 NT5C3B BNIP1 RRP12 ZBTB9 VASP RP9 AAR2 APOM PIH1D2 UBAC1 DNAJC11 POLR2C MARS1 ECHS1 RPS20 USP39 RNF25 UTP18
COPS3 RPS18 METTL13 DNAJB12 PHF5A PALB2 ZSCAN21 IMP3 KAT5 SAMM50 TSSC4 PDCD6 PHB2 MRPL21 TMX2 PSMD13 HARS2 DHX16 IPO4 RAB5IF MIPEP BRMS1 TFB2M IFT46 GRWD1
PRKAG1 NDUFS3 HDHD5 CCT2 CMTR1 KRT8P12 FTSJ1 CCT7 RPS5 ZNF410 WDR45B MIPEPP3 RPL9P8 RPS12 TRIM39 RP11-27I1.4 TMEM203 RIC8A PPIB NOP14 MAD2L1BP PSMG1 DHX37 CHCHD4 KTI12
GPKOW CLIC1 AUP1 MRGBP MRPL49 ZNF749 ENTR1 ATP6V1H MAPK8IP1 NME2 GPN1 TAF7 NOC2L LTAP1 MRPL11 VPS33B CCT3 MRPL40 RNF181 FCF1P2 UBC SUPT4H1 DDX41 ATP6V0B CLP1
SNX11 NDUFAB1 TSR1 EIF6 EBNA1BP2 TRPC4AP COPZ1 STYXL1 BRAP COPRS SNUPN RPL19 ALG5 NUPR2 NLE1 GTF2E2 RRP9 USP5 ZNF32 PRPSAP2 PFDN5 PDSS1 HDGF TINF2 NEK11
RPS11 ITPA FTSJ3 TRAPPC3 XRN2 PSMA7 HSPA9 OAZ1 ZDHHC4 NRBP1 RPL27 HRAS MRM2 PDCD2 TPI1 NGRN DCTN3 FAF2 IPPK KCTD5 ZSCAN9 TRMT61A UXT SEC13 WDR25
DDB1 GLE1 NXT1 GLRX3 TWNK PGAM1 PSMC3 ADIPOR1 WDR5 GPATCH1 POLR1E RIPK1 RP11-55J15.2 ARMCX5 NTMT1 AHCY MAEA EIF4EBP1 RPL12 KBTBD4 PINX1 UBE2J2 C1orf74 ALKBH2 MRPS18B
TUBB3 SDHB TRIT1 EIPR1 MRPL16 EIF3M PHB1 PDCD11 ODAD4 FAM32A RPUSD2 HACL1 SURF1 GTF2F1 IFT52 MRPL18 XPO5 AARS1 PPP1CA WDR70 NOP2 CIAPIN1 IDH3B PPAN SEC23B
